Compounds and their targets, Probes & Drugs
Organism: Homo sapiens

Pomotrelvir: REP (biochemical pActivity 8.57)
compound 84 [PMID: 38753594]: REP (biochemical pActivity 8.58); CTSS (biochemical pActivity 6.33)
Limnetrelvir: REP (biochemical pActivity 9.32)
secutrelvir: REP (biochemical pActivity 9.44)
'9213: REP (cellular pActivity 4.7)
Sanggenone-C: REP (cellular pActivity 4.86)
RDV-TP: REP (cellular pActivity 5.21)
'2882: REP (cellular pActivity 5.22)
WITHANONE: REP (cellular pActivity 5.75)
XR8-23: REP (cellular pActivity 6.41)
MK-7845: REP (cellular pActivity 8.06)
WAY-382506: REP (covalent)
PD168702: REP (covalent)
PD168712: REP (covalent)
PD168714: REP (covalent)
PD224343: REP (covalent)
PD224360: REP (covalent)
PD225005: REP (covalent)
PD225020: REP (covalent)
PD225021: REP (covalent)
PD225022: REP (covalent)
PD225023: REP (covalent)
PD225024: REP (covalent)
PD225025: REP (covalent)
PD225026: REP (covalent)
PD225027: REP (covalent)
PD225028: REP (covalent)
PD225030: REP (covalent)
PD225031: REP (covalent)
PD225032: REP (covalent)
PD225033: REP (covalent)
PD225034: REP (covalent)
PD225035: REP (covalent)
PD225036: REP (covalent)
PD225037: REP (covalent)
PD225038: REP (covalent)
PD225039: REP (covalent)
PD225040: REP (covalent)
PD225041: REP (covalent)
PD225042: REP (covalent)
